# 12584564-Table1

Organism: Homo sapiens
Source: Harmonizome dataset GeneSigDB Published Gene Signatures
Set type: PubMedID
Association: gene-PubMedID associations by PubMedID of publication reporting gene signature
Measurement: association by data aggregation

Genes (46):
SLC16A7, SLC6A3, HLA-DQB1, CD37, IGFBP3, INHBB, CFTR, ST14, PPFIBP2, SDC2, PRKCD, TYROBP, NCALD, RGS1, BPGM, PARVB, GADD45G, BIN1, PPP2R5A, CLDN3, SYNGR3, SC5D, TBC1D1, PKIA, PLCL2,
LCN2, PSMB8, RBPMS, LGALS3BP, KIT, FOXI1, KLK1, PVALB, CCND1, IDH3A, ARHGDIB, EPS8, CDS1, SOX4, TRIM2, C1QB, SCHIP1, PFKP, LILRB1, TMX4, KIF13B

Study: PMID:12584564
Link: http://genesigdb.org/genesigdb/signaturedetail.jsp?signatureId=12584564-Table1
